Organism: Danio rerio
Source: Gene Ontology annotations
Aspect: molecular function
Evidence codes: IBA biological aspect of ancestor; IEA electronic annotation; ISS sequence or structural similarity

Genes annotated directly (2):
- dync2i1: enables, IEA
- dync2li1: enables, ISS; IBA

Genes annotated directly: enables, IBA (8):
dync1i2b dnali1 dync1i2a dync1li1 dnai4 dnai2b dync1li2 dnal1

GO term: dynein heavy chain binding
Binding to a heavy chain of the dynein complex.
Identifier: GO:0045504
Parent terms: is a protein binding
